# congenital disorder of glycosylation type IIb

Organism: Mus musculus
Source: Alliance of Genome Resources disease annotations
Evidence codes: IEA electronic annotation

A congenital disorder of glycosylation type II that has material basis in an autosomal recessive mutation of the MOGS gene on chromosome 2p13.1.

Associated genes (1):
- Mogs (mannosyl-oligosaccharide glucosidase): implicated via orthology, IEA based on CWH41 (Sce), MOGS (Hsa)

Identifier: DOID:0070254
Synonyms: CDG2B; CDG IIB; CDGIIB; congenital disorder of glycosylation type 2B; glucosidase I deficiency; MOGS-CONGENITAL DISORDER OF GLYCOSYLATION
Parent terms: is a congenital disorder of glycosylation type II; is a autosomal recessive disease
